cantharidin
Homo sapiens, DSigDB

Evidence: text mining of abstracts

Genes named with it (8):
- BCL2 (BCL2 apoptosis regulator): PMID 23291129, 24231507, 20331621, 20878071, 23983126, 21059274
- CASP3 (caspase 3): PMID 24818581, 20878071, 23792643, 22936321, 21059274, 21271215
- CYCS (cytochrome c, somatic): PMID 23343079, 23707211, 24367681, 24818581, 21271215
- EPHB2 (EPH receptor B2): PMID 20953701, 20127248, 20331621, 23363445, 20361312, 24885237
- MMVP1 (myxomatous mitral valve prolapse 1): PMID 20139163, 22642987, 24425774, 20875681, 21220421, 21958460
- PPP1R2 (protein phosphatase 1 regulatory inhibitor subunit 2): PMID 20732402, 20732402, 23809227, 21497714, 21958460, 21288162
- PPP2CB (protein phosphatase 2 catalytic subunit beta): PMID 24425774, 20875681, 22639363, 21958460, 23835679, 24231507
- RNY4 (RNA, Ro60-associated Y4): PMID 21220421, 24253262, 24231507, 20127248, 22484620, 22069692
